Alcohol dehydrogenase 1A (ADH1A)
Therapeutic Target Database, successful target

Gene: ADH1A
Synonyms: Alcohol dehydrogenase subunit alpha; ADH1
EC number: EC 1.1.1.1
Function: Facilitates the interconversion between alcohols and aldehydes or ketones with the reduction of nicotinamide adenine dinucleotide (NAD+) to NADH.

Drugs by highest clinical status
Approved: Fomepizole (modulator)
